GO term: epithelial cilium movement involved in extracellular fluid movement
Species: Rattus norvegicus
Database: Gene Ontology annotations
Description: The directed, self-propelled movement of cilia of epithelial cells. Depending on the type of cell, there may be one or many cilia per cell. This movement is usually coordinated between many epithelial cells, and serves to move extracellular fluid.
Identifier: GO:0003351
Parent terms: is a cilium movement; is a extracellular transport; is a microtubule-based transport
Child terms with annotated genes: epithelial cilium movement involved in determination of left/right asymmetry (11); cerebrospinal fluid circulation (23); mucociliary clearance (13)
Aspect: biological process
Evidence codes: IBA biological aspect of ancestor; IEA electronic annotation; ISO sequence orthology; ISS sequence or structural similarity

Genes annotated directly (5):
- Adcy10 (adenylate cyclase 10): involved in, ISS; IEA; ISO
- Ccdc40 (coiled-coil domain 40 molecular ruler complex subunit): involved in, IEA; ISO
- Dnaaf19 (dynein axonemal assembly factor 19): involved in, IBA
- Dnaaf2 (dynein, axonemal, assembly factor 2): acts upstream of or within, ISO | involved in, IBA
- Dnaaf4 (dynein axonemal assembly factor 4): acts upstream of or within, ISO | involved in, IBA

Genes annotated directly: acts upstream of or within, ISO (20):
- Nme7 (NME/NM23 family member 7)
- Rsph4a (radial spoke head component 4A)
- Ccdc39 (coiled-coil domain 39 molecular ruler complex subunit)
- Stk36 (serine/threonine kinase 36)
- Dnah5 (dynein, axonemal, heavy chain 5)
- Nme5 (NME/NM23 family member 5)
- Spef2 (sperm flagellar and cilia associated 2)
- Dpcd (deleted in primary ciliary dyskinesia)
- Daw1 (dynein assembly factor with WD repeats 1)
- Drc4 (dynein regulatory complex subunit 4)
- Kif27 (kinesin family member 27)
- Dnah1 (dynein, axonemal, heavy chain 1)
- Ak7 (adenylate kinase 7)
- Ttll1 (TTL family tubulin polyglutamylase complex subunit L1)
- Dnai1 (dynein, axonemal, intermediate chain 1)
- Dnah11 (dynein, axonemal, heavy chain 11)
- Spag17 (sperm associated antigen 17)
- Ulk4 (unc-51 like kinase 4)
- Ccdc57 (coiled-coil domain containing 57)
- Spag6l (sperm associated antigen 6-like)

Further genes annotated to more specific terms (24):
Cfap43, Vangl1, Dnah9, Nek10, Invs, Cfap45, Cfap53, Stard7, Cfap54, Dnaaf11, Odad4, Gmnc, Jhy, Aqp4, Katnip, Ccdc88c, Rfx3, Nherf1, Odad3, Ofd1, Cwh43, Spag16, Cfap221, Dnaaf3
